Organism: Mus musculus
Source: MSigDB 2026.2.Mm, GO biological process

Members (93):
Tulp3, Cfap58, Entr1, Ift140, Iqce, Efcab7, Rab11fip3, Dnah11, Ccdc88a, Zdhhc3, Exoc7, Rab29, Fam149b, Pcare, Asap1, Arf4, Gas8, Rab11a, Zfp423, Nphp4, Fsip2, Ift80, Gfy, Cplane1, Bloc1s6,
Cep78, Grk2, Arl6, Tulp2, Dzip1, Gsk3b, Bbs9, Bbs1, Trip11, Arl13a, Ttc21b, Lpar1, Odad4, Gga1, Csnk1d, Tub, Arrb1, Tctn2, Mapk15, Ccdc40, Cfap53, Ift27, Tbc1d32, Snx10, Dzip1l,
Atp6v1d, Dnaaf11, Wdr19, Arl13b, Ift20, Ift56, Pde6d, Rom1, Tulp1, Dtnbp1, Bbs4, Ccdc39, Rab8a, Micall1, Bbip1, Spata7, Ehd1, Lztfl1, Cc2d2b, Tmem107, Dync2h1, Gdi2, Crocc, Tctn1, Inpp5e,
Ift122, Zmynd10, Arrb2, Wdr35, Ropn1, Akt1, Wdr44, Rabep1, Exoc4, Invs, Gpr45, Rpgr, Cdk20, Kif3a, Cc2d2a, Ccdc66, Arl3, Ttc21a

Gene list: GOBP_PROTEIN_LOCALIZATION_TO_CILIUM
protein localization to cilium
Exact source: GO:0061512
